Organism: Homo sapiens
Source: Rat Genome Database disease ontology annotations
Evidence codes: IAGP association of genotype and phenotype

Genes annotated directly (1):
- ZFHX3 (zinc finger homeobox 3): IAGP from ClinVar; IAGP from OMIM

Disease: idiopathic generalized epilepsy 20
A generalized epilepsy characterized by partial epilepsy, with onset usually early in the first decade of life, that evolves to include complex partial seizures and secondary generalized tonic-clonic seizures associated with focal, and sometimes diffuse, EEG abnormalities that has material basis in compound heterozygous mutation in the ZFHX3 gene on chromosome 16q22.
Identifier: DOID:0070783
Synonyms: EIG20
Parent terms: is a autosomal recessive disease; is a Idiopathic Generalized Epilepsy
